Organism: Nakaseomyces glabratus CBS 138
Source: Gene Ontology annotations
Aspect: molecular function
Evidence codes: IMP mutant phenotype

Genes annotated directly (1):
- VPS34 (phosphatidylinositol 3-kinase VPS34): enables, IMP PMID:25223215; IMP PMID:37490387

GO term: 1-phosphatidylinositol-3-kinase activity
Catalysis of the reaction: a 1-phosphatidyl-1D-myo-inositol + ATP = a 1-phosphatidyl-1D-myo-inositol 3-phosphate + ADP + H+.
Identifier: GO:0016303
Synonyms: 1-phosphatidylinositol 3-kinase activity; PI3-kinase activity; PI3K; PtdIns-3-kinase activity
Parent terms: is a phosphatidylinositol kinase activity
